# GO0006546 glycine catabolic process

Organism: Homo sapiens
Source: miEAA, miRWalk GO mature

microRNAs (10):
- hsa-miR-132-3p
- hsa-miR-421
- hsa-miR-93-5p
- hsa-miR-124-3p
- hsa-miR-18a-3p
- hsa-miR-155-5p
- hsa-miR-423-3p
- hsa-let-7b-5p
- hsa-miR-335-5p
- hsa-miR-16-5p
